# acrokeratosis verruciformis

Organism: Homo sapiens
Source: Rat Genome Database disease ontology annotations
Evidence codes: IAGP association of genotype and phenotype

A keratosis that has material basis in mutations in the ATP2A2 gene.

Genes annotated directly (1):
- ATP2A2 (ATPase sarcoplasmic/endoplasmic reticulum Ca2+ transporting 2): IAGP from ClinVar; IAGP from OMIM; IAGP from ClinVar PMID:11244492; 3 more

Identifier: DOID:0050606
Synonyms: acrokeratosis verruciformis of Hopf; AKV; Hopf acrokeratosis verruciformis; Hopf disease
Parent terms: is a autosomal dominant disease; is a keratosis
